Relations of Homo sapiens HIPK4 in curated interaction databases, through Pathway Commons

HIPK4 interacts with ABCD3 (BioGRID) [PMID 23602568]; ACSL3 (IntAct/BioGRID) [PMID 23602568]; AFG3L2 (IntAct/BioGRID) [PMID 23602568]; AKAP8 (IntAct/BioGRID) [PMID 23602568]; APPBP2 (IntAct/BioGRID) [PMID 21516116, 25416956]; ARAF (IntAct/BioGRID) [PMID 23602568]; ATP1A1 (IntAct/BioGRID) [PMID 23602568]; BAG6 (IntAct/BioGRID) [PMID 32707033]; CCT3 (IntAct/BioGRID) [PMID 32707033]; CCT7 (IntAct/BioGRID) [PMID 32707033]; CDC37 (IntAct/BioGRID) [PMID 32707033]; CDIPT (IntAct) [PMID 23602568]; CDKN2A (IntAct/BioGRID) [PMID 23602568]; CTSB (IntAct/BioGRID) [PMID 23602568]; EEF2 (IntAct/BioGRID) [PMID 23602568]; FKBP5 (IntAct/BioGRID) [PMID 32707033]; HSP90AA1 (IntAct/BioGRID) [PMID 22939624, 32707033]; HSP90AB1 (IntAct/BioGRID) [PMID 22939624, 32707033]; LBR (IntAct/BioGRID) [PMID 23602568]; LPCAT1 (IntAct/BioGRID) [PMID 23602568]; MCM7 (IntAct/BioGRID) [PMID 23602568]; NOP58 (IntAct) [PMID 23602568]; NUP188 (IntAct/BioGRID) [PMID 23602568]; PFKP (IntAct/BioGRID) [PMID 23602568]; RAF1 (BioGRID) [PMID 23602568].
HIPK4 interacts with RBBP4 (IntAct/BioGRID) [PMID 23602568]; RCN1 (BioGRID) [PMID 23602568]; SFN (IntAct) [PMID 36931259]; SFXN2 (IntAct/BioGRID) [PMID 23602568]; SLC25A10 (IntAct/BioGRID) [PMID 32707033]; SSR4 (IntAct) [PMID 23602568]; SUGP2 (BioGRID) [PMID 23602568]; TECR (IntAct/BioGRID) [PMID 23602568]; TRABD (IntAct/BioGRID) [PMID 23602568]; UBL4A (BioGRID) [PMID 23602568]; WDR6 (BioGRID) [PMID 23602568]; YME1L1 (IntAct/BioGRID) [PMID 23602568]; YTHDF2 (IntAct/BioGRID) [PMID 23602568]; YWHAE (IntAct) [PMID 36931259]; ZNF146 (BioGRID) [PMID 23602568]; ZNF281 (IntAct/BioGRID) [PMID 23602568].